# SSX5

Organism: Homo sapiens
Source: miEAA, miRTarBase mature

microRNAs (21):
- hsa-miR-134-5p
- hsa-miR-3118
- hsa-miR-3136-5p
- hsa-miR-34a-5p
- hsa-miR-34c-5p
- hsa-miR-4439
- hsa-miR-4477a
- hsa-miR-449a
- hsa-miR-449b-5p
- hsa-miR-4513
- hsa-miR-4783-5p
- hsa-miR-5190
- hsa-miR-548au-3p
- hsa-miR-574-5p
- hsa-miR-582-3p
- hsa-miR-6855-3p
- hsa-miR-6857-3p
- hsa-miR-6867-5p
- hsa-miR-6868-5p
- hsa-miR-6873-5p
- hsa-miR-933
